# MSN_215, allen brain

Organism: Homo sapiens
Source: Human Reference Atlas ASCT+B tables
Organ: allen brain
References: Siletti, Kimberly et al. 2022. "Transcriptomic diversity of cell types across the adult human brain." bioRxiv. https://doi.org/10.1101/2022.10.12.511898; https://doi.org/10.1101/2022.10.12.511898

Gene markers (3):
DRD1, RP11-829H16.3, RP11-875G18.1

Located in: gray matter of forebrain
